Gene set: (5Z,8Z,13E)-(15S)-11,12-Epoxy-15-hydroxyeicosa-5,8,13-trienoic acid (HMDB05050)
Species: Homo sapiens
Database: Enrichr library HMDB Metabolites
Set type: enzymes and proteins linked to a metabolite
Resource: http://www.hmdb.ca/downloads

Genes (23):
- CYP19A1 (cytochrome P450 family 19 subfamily A member 1)
- CYP1A1 (cytochrome P450 family 1 subfamily A member 1)
- CYP1A2 (cytochrome P450 family 1 subfamily A member 2)
- CYP1B1 (cytochrome P450 family 1 subfamily B member 1)
- CYP2A13 (cytochrome P450 family 2 subfamily A member 13)
- CYP2A6 (cytochrome P450 family 2 subfamily A member 6)
- CYP2A7 (cytochrome P450 family 2 subfamily A member 7)
- CYP2B6 (cytochrome P450 family 2 subfamily B member 6)
- CYP2C19 (cytochrome P450 family 2 subfamily C member 19)
- CYP2C8 (cytochrome P450 family 2 subfamily C member 8)
- CYP2C9 (cytochrome P450 family 2 subfamily C member 9)
- CYP2D6 (cytochrome P450 family 2 subfamily D member 6 (gene/pseudogene))
- CYP2E1 (cytochrome P450 family 2 subfamily E member 1)
- CYP2F1 (cytochrome P450 family 2 subfamily F member 1)
- CYP2J2 (cytochrome P450 family 2 subfamily J member 2)
- CYP2S1 (cytochrome P450 family 2 subfamily S member 1)
- CYP3A4 (cytochrome P450 family 3 subfamily A member 4)
- CYP3A43 (cytochrome P450 family 3 subfamily A member 43)
- CYP3A5 (cytochrome P450 family 3 subfamily A member 5)
- CYP3A7 (cytochrome P450 family 3 subfamily A member 7)
- CYP4B1 (cytochrome P450 family 4 subfamily B member 1)
- CYP4X1 (cytochrome P450 family 4 subfamily X member 1)
- CYP4Z1 (cytochrome P450 family 4 subfamily Z member 1)
